striatum development
Macaca mulatta, Gene Ontology annotations

The progression of the striatum over time from its initial formation until its mature state. The striatum is a region of the forebrain consisting of the caudate nucleus, putamen and fundus striati.

Identifier: GO:0021756
Synonyms: neostriatum development; striate nucleus development
Parent terms: is a animal gross anatomical part developmental process; part of subpallium development
Child terms with annotated genes: caudate nucleus development (1); putamen development (1); striatal medium spiny neuron differentiation (2)
Aspect: biological process
Evidence codes: IEA electronic annotation

Genes annotated directly (2):
- OGDH (oxoglutarate dehydrogenase): involved in, IEA
- CNTNAP2 (contactin associated protein 2): involved in, IEA

Further genes annotated to more specific terms (3):
INHBA, SHANK3, FOXP2
